# protein-DNA covalent cross-linking repair

Organism: Gallus gallus
Source: Gene Ontology annotations
Aspect: biological process
Evidence codes: IBA biological aspect of ancestor; IEA electronic annotation; ISS sequence or structural similarity

The removal of covalent cross-link between DNA and a protein.

Genes annotated directly (5):
- BRIP1 (BRCA1 interacting protein C-terminal helicase 1): involved in, ISS
- HMCES (5-hydroxymethylcytosine binding, ES cell specific): involved in, IEA; ISS; IBA
- SPRTN (SprT-like N-terminal domain): involved in, IBA; IEA
- TEX264 (testis expressed 264): involved in, IBA; IEA
- VCPIP1 (valosin containing protein interacting protein 1): involved in, IBA; IEA

Identifier: GO:0106300
Synonyms: resolution of protein-DNA covalent cross-linking
Parent terms: is a DNA repair
